Organism: Homo sapiens
Source: Harmonizome dataset HPO Gene-Disease Associations
Set type: phenotype
Association: gene-phenotype associations by mapping disease genes to disease phenotypes
Measurement: association by data aggregation

Genes (29):
- ABCA3 (ATP binding cassette subfamily A member 3)
- ADAMTS13 (ADAM metallopeptidase with thrombospondin type 1 motif 13)
- ALDH7A1 (aldehyde dehydrogenase 7 family member A1)
- BMPER (BMP binding endothelial regulator)
- CHAT (choline O-acetyltransferase)
- COL2A1 (collagen type II alpha 1 chain)
- CPT2 (carnitine palmitoyltransferase 2)
- DMPK (DM1 protein kinase)
- DNAAF3 (dynein axonemal assembly factor 3)
- DPM1 (dolichyl-phosphate mannosyltransferase subunit 1, catalytic)
- ETFA (electron transfer flavoprotein subunit alpha)
- ETFB (electron transfer flavoprotein subunit beta)
- ETFDH (electron transfer flavoprotein dehydrogenase)
- FGFR1 (fibroblast growth factor receptor 1)
- FGFR2 (fibroblast growth factor receptor 2)
- GBA1 (glucosylceramidase beta 1)
- IL1RN (interleukin 1 receptor antagonist)
- ITGA3 (integrin subunit alpha 3)
- LYRM4 (LYR motif containing 4)
- MMAA (metabolism of cobalamin associated A)
- MMAB (metabolism of cobalamin associated B)
- MPC1 (mitochondrial pyruvate carrier 1)
- NAGS (N-acetylglutamate synthase)
- NKX2-1 (NK2 homeobox 1)
- ORC1 (origin recognition complex subunit 1)
- PRRX1 (paired related homeobox 1)
- SFTPB (surfactant protein B)
- SFTPC (surfactant protein C)
- SOX9 (SRY-box transcription factor 9)

Gene list: respiratory distress
Link: http://compbio.charite.de/hpoweb/showterm?id=HP:0002098
